Organism: Rattus norvegicus
Source: Gene Ontology annotations
Aspect: molecular function
Evidence codes: IDA direct assay; IEA electronic annotation; ISO sequence orthology

Genes annotated directly (2):
- Slc11a2 (solute carrier family 11 member 2): enables, IDA PMID:9242408; ISO
- Slc39a14 (solute carrier family 39 member 14): enables, IEA; ISO

Shown not to apply (1):
- Slc30a5 (solute carrier family 30 member 5): enables, ISO

GO term: cadmium ion transmembrane transporter activity
Enables the transfer of cadmium (Cd) ions from one side of a membrane to the other.
Identifier: GO:0015086
Parent terms: is a transition metal ion transmembrane transporter activity
